Gene set: TG(22:2(13Z,16Z)/20:3n6/22:4(7Z,10Z,13Z,16Z))
Species: Homo sapiens
Database: Harmonizome dataset HMDB Metabolites of Enzymes
Link: http://www.hmdb.ca/metabolites/HMDB54522
Set type: metabolite
Association: protein-metabolite associations by manual literature curation
Measurement: association by literature curation

Genes (34):
- APOA1 (apolipoprotein A1)
- APOA4 (apolipoprotein A4)
- APOA5 (apolipoprotein A5)
- APOB (apolipoprotein B)
- APOC3 (apolipoprotein C3)
- APOE (apolipoprotein E)
- CD36 (CD36 molecule (CD36 blood group))
- CEL (carboxyl ester lipase)
- CES1 (carboxylesterase 1)
- CETP (cholesteryl ester transfer protein)
- CPT1A (carnitine palmitoyltransferase 1A)
- CPT1B (carnitine palmitoyltransferase 1B)
- CPT2 (carnitine palmitoyltransferase 2)
- DGAT1 (diacylglycerol O-acyltransferase 1)
- DGAT2 (diacylglycerol O-acyltransferase 2)
- LIPA (lipase A, lysosomal acid type)
- LIPC (lipase C, hepatic type)
- LIPE (lipase E, hormone sensitive type)
- LIPF (lipase F, gastric type)
- LIPG (lipase G, endothelial type)
- LPL (lipoprotein lipase)
- MGLL (monoglyceride lipase)
- MOGAT1 (monoacylglycerol O-acyltransferase 1)
- MOGAT2 (monoacylglycerol O-acyltransferase 2)
- MOGAT3 (monoacylglycerol O-acyltransferase 3)
- MTTP (microsomal triglyceride transfer protein)
- P4HB (prolyl 4-hydroxylase subunit beta)
- PLB1 (phospholipase B1)
- PNLIP (pancreatic lipase)
- PNLIPRP1 (pancreatic lipase related protein 1)
- PNLIPRP2 (pancreatic lipase related protein 2 (gene/pseudogene))
- PNPLA3 (patatin like domain 3, 1-acylglycerol-3-phosphate O-acyltransferase)
- PNPLA4 (patatin like domain 4, phospholipase and triacylglycerol lipase)
- SLC27A1 (solute carrier family 27 member 1)
